Human poliovirus 3 VP4
Homo sapiens, Enrichr library Virus-Host PPI P-HIPSTer 2020

Set type: human proteins that interact, or are predicted to interact, with a virus or viral protein
Resource: http://phipster.org/

Genes (10):
ATM GRB2 NMT1 PVR SQSTM1 SRC STAT1 STAT3 SUMO1 TUBB
